microRNA set: ACOT12
Species: Homo sapiens
Database: miEAA, miRTarBase mature

microRNAs (2):
hsa-miR-186-5p, hsa-miR-181a-5p
